Driver genes in PRCC
Homo sapiens, IntOGen compendium of mutational cancer drivers

Parent terms: is a Cancer driver genes, all tumour types

Drivers (30):
- KDM6A (lysine demethylase 6A): loss of function, (3% of 276 samples, TCGA_WXS_PRCC)
- PTEN (phosphatase and tensin homolog): loss of function, (2% of 276 samples, TCGA_WXS_PRCC)
- ERBB2 (erb-b2 receptor tyrosine kinase 2): activating, (1% of 276 samples, TCGA_WXS_PRCC)
- SETD2 (SET domain containing 2, histone lysine methyltransferase): loss of function, (5% of 276 samples, TCGA_WXS_PRCC)
- CUL3 (cullin 3): loss of function, (3% of 276 samples, TCGA_WXS_PRCC)
- HNF1A (HNF1 homeobox A): loss of function, (1% of 276 samples, TCGA_WXS_PRCC)
- ARID1B (AT-rich interaction domain 1B): ambiguous mode, (3% of 276 samples, TCGA_WXS_PRCC)
- CHD2 (chromodomain helicase DNA binding protein 2): loss of function, (1% of 276 samples, TCGA_WXS_PRCC)
- KMT2C (lysine methyltransferase 2C): loss of function, (5% of 276 samples, TCGA_WXS_PRCC)
- TET1 (tet methylcytosine dioxygenase 1): loss of function, (3% of 276 samples, TCGA_WXS_PRCC)
- PCBP1 (poly(rC) binding protein 1): loss of function, (1% of 276 samples, TCGA_WXS_PRCC)
- DNMT3A (DNA methyltransferase 3 alpha): loss of function, (2% of 276 samples, TCGA_WXS_PRCC)
- NUP214 (nucleoporin 214): activating, (3% of 276 samples, TCGA_WXS_PRCC)
- BRAF (B-Raf proto-oncogene, serine/threonine kinase): activating, (2% of 276 samples, TCGA_WXS_PRCC)
- MET (MET proto-oncogene, receptor tyrosine kinase): activating, (8% of 276 samples, TCGA_WXS_PRCC)
- ARID2 (AT-rich interaction domain 2): loss of function, (2% of 276 samples, TCGA_WXS_PRCC)
- SGK1 (serum/glucocorticoid regulated kinase 1): activating, (1% of 276 samples, TCGA_WXS_PRCC)
- PBRM1 (polybromo 1): loss of function, (3% of 276 samples, TCGA_WXS_PRCC)
- NF2 (NF2, moesin-ezrin-radixin like (MERLIN) tumor suppressor): loss of function, (2% of 276 samples, TCGA_WXS_PRCC)
- TERT (telomerase reverse transcriptase): activating, (3% of 276 samples, TCGA_WXS_PRCC)
- TP53 (tumor protein p53): loss of function, (2% of 276 samples, TCGA_WXS_PRCC)
- PIK3CA (phosphatidylinositol-4,5-bisphosphate 3-kinase catalytic subunit alpha): activating, (1% of 276 samples, TCGA_WXS_PRCC)
- BAP1 (BRCA1 associated deubiquitinase 1): activating, (4% of 276 samples, TCGA_WXS_PRCC)
- NRG1 (neuregulin 1): loss of function, (1% of 276 samples, TCGA_WXS_PRCC)
- SMARCA4 (SWI/SNF related BAF chromatin remodeling complex subunit ATPase 4): ambiguous mode, (4% of 276 samples, TCGA_WXS_PRCC)
- NFE2L2 (NFE2 like bZIP transcription factor 2): activating, (3% of 276 samples, TCGA_WXS_PRCC)
- KRAS (KRas proto-oncogene, GTPase): activating, (2% of 276 samples, TCGA_WXS_PRCC)
- PRDM2 (PR/SET domain 2): activating, (1% of 276 samples, TCGA_WXS_PRCC)
- KMT2D (lysine methyltransferase 2D): loss of function, (8% of 276 samples, TCGA_WXS_PRCC)
- STAG2 (STAG2 cohesin complex component): loss of function, (3% of 276 samples, TCGA_WXS_PRCC)
